Gene set: Tonsil-L2-FDCSP Epithelium
Species: Homo sapiens
Database: Enrichr library Azimuth 2023
Set type: marker genes of a cell type
Resource: https://azimuth.hubmapconsortium.org/

Genes (9):
IL36G, PDZK1IP1, S100A12, S100A14, S100A16, SFN, SPRR1B, SPRR2D, SPRR2F
